Organism: Rattus norvegicus
Source: Reactome, Enrichment Map gene sets
Note: members projected from human orthologs

Genes (22):
Ugt2b7, Cyp3a2, Serpina6, Akr1c1, Hsd11b1, Ugt2b34l1, Cyp3a9, Abcb1, Ugt2b15, Ugt2b, Ugt2b17, Alb, Ugt1a5, Ugt1a2, Ugt2b37, Hsd11b2, Ugt2b1, Cyp3a23-3a1, Cyp3a62, Cyp3a18, Akr1c2, Ugt1a3

Pathway: Prednisone ADME
Identifier: 10187067
